Organism: Dictyostelium discoideum
Source: Gene Ontology annotations
Aspect: biological process
Evidence codes: IBA biological aspect of ancestor

Genes annotated directly (1):
- DDB_G0292960 (hypothetical protein): involved in, IBA

GO term: regulation of transcription by glucose
Any process involving glucose that modulates the frequency, rate or extent or transcription.
Identifier: GO:0046015
Parent terms: is a regulation of DNA-templated transcription
